Organism: Homo sapiens
Source: miEAA, NPInter mature

microRNAs (13):
hsa-miR-1183, hsa-miR-1272, hsa-miR-1302, hsa-miR-3126-3p, hsa-miR-3148, hsa-miR-3199, hsa-miR-4286, hsa-miR-4298, hsa-miR-500a-3p, hsa-miR-501-3p, hsa-miR-509-3-5p, hsa-miR-509-3p, hsa-miR-610

microRNA set: ZNF470
